Structure: larval antennal lobe glomerulus 42a
Species: Drosophila melanogaster
Database: Alliance of Genome Resources curated wild-type expression
Description: Glomerulus 42a is centrally located at the medial edge of the larval antennal lobe (LAL). It lies immediately medial to glomerulus 24a, and dorsomedial to glomerulus 42b. It is innervated by an axon from the larval olfactory receptor neuron Or42a (Masuda-Nakagawa et al., 2009).
Identifier: FBbt:00100400
Parent terms: is a embryonic/larval antennal lobe glomerulus

Genes expressed here (1):
- Or42a (Odorant receptor 42a): (larval stage, in situ reporter) PMID:19502424
